# choline binding

Organism: Mus musculus
Source: Gene Ontology annotations
Aspect: molecular function
Evidence codes: IDA direct assay; IEA electronic annotation; ISO sequence orthology

Binding to choline, the amine 2-hydroxy-N,N,N-trimethylethanaminium.

Genes annotated directly (6):
- Slc5a7 (solute carrier family 5 (choline transporter), member 7): enables, IDA PMID:17196556
- Chka (choline kinase alpha): enables, ISO
- Flvcr2 (feline leukemia virus subgroup C cellular receptor 2): enables, IDA PMID:38693257
- Chat (choline O-acetyltransferase): enables, ISO
- Bche (butyrylcholinesterase): enables, ISO; IEA
- Acp3 (acid phosphatase 3): enables, ISO; IEA

Identifier: GO:0033265
Parent terms: is a cation binding
